Relations of Homo sapiens KCNH2 in curated interaction databases, through Pathway Commons

KCNH2 interacts with ALG10B (BioGRID/HPRD) [PMID 14525949]; ANKRD13D (BioGRID) [PMID 33961781]; BAG2 (BioGRID) [PMID 17569659]; CALR (BioGRID) [PMID 22242185]; CANX (BioGRID) [PMID 17569659, 22242185]; CAV1 (IntAct) [PMID 18923542]; CAV3 (BioGRID) [PMID 22879586]; CDC73 (IntAct/BioGRID/HPRD) [PMID 16169070]; CUL1 (IntAct/BioGRID) [PMID 21145461]; DNAJA1 (BioGRID) [PMID 17569659]; FKBP8 (BioGRID) [PMID 17569659]; FRMD8 (IntAct/BioGRID) [PMID 32296183]; GABARAP (IntAct) [PMID 20562859]; HSP90AA1 (BioGRID) [PMID 12775586, 17569659, 23963841, 29259226]; HSPA1A (BioGRID) [PMID 27998983]; HSPA1B (BioGRID) [PMID 27998983]; HSPA4 (BioGRID) [PMID 12775586, 29259226]; HSPA7 (BioGRID) [PMID 27998983]; HSPA8 (BioGRID) [PMID 17569659, 27998983]; JPH1 (BioGRID) [PMID 33961781]; KCND3 (BioGRID) [PMID 29259226]; KCNE1 (BioGRID/HPRD) [PMID 9230439]; KCNE2 (HPRD) [PMID 11278781]; KCNH7 (BioGRID) [PMID 33961781]; KLHDC10 (BioGRID) [PMID 33961781].
KCNH2 interacts with MAP1LC3B (IntAct) [PMID 20562859]; MIB2 (BioGRID) [PMID 33961781]; NDUFS6 (IntAct/BioGRID/HPRD) [PMID 16169070]; NEDD4L (BioGRID) [PMID 22879586, 24688054]; NTRK1 (BioGRID) [PMID 25921289]; PASK (IntAct) [PMID 21418524]; PIGH (BioGRID) [PMID 33961781]; PRKACA (HPRD) [PMID 11953308]; RAB11A (BioGRID) [PMID 23589291]; RFFL (BioGRID) [PMID 30401747]; RHOH (IntAct/HPRD) [PMID 16169070]; RIGI (BioGRID) [PMID 32513696]; RMND1 (BioGRID) [PMID 33961781]; RNF139 (BioGRID) [PMID 27998983]; RNF207 (BioGRID) [PMID 25281747, 34634443]; RYBP (BioGRID) [PMID 34316702]; SIGMAR1 (BioGRID) [PMID 21680736]; SMAD5 (BioGRID) [PMID 33961781]; STIP1 (BioGRID) [PMID 17569659]; STUB1 (BioGRID) [PMID 23963841, 27998983]; TOP3B (BioGRID) [PMID 35748872]; TRIM22 (HPRD) [PMID 14525949]; TRIOBP (BioGRID) [PMID 29507111]; YWHAE (BioGRID/HPRD) [PMID 11953308]; YWHAH (HPRD) [PMID 11953308].
KCNH2 is in a complex with KCNE1 (IntAct/CORUM) [PMID 9230439, 14681455]; KCNE2 (IntAct/CORUM) [PMID 10219239, 14681455]; SIGMAR1 (CORUM) [PMID 25266722].